Organism: Macaca mulatta
Source: Gene Ontology annotations
Aspect: molecular function
Evidence codes: IEA electronic annotation

Genes annotated directly (2):
- CLPB: enables, IEA
- HSPA8 (heat shock protein family A (Hsp70) member 8): enables, IEA

GO term: ATP-dependent protein disaggregase activity
An ATP-dependent molecular chaperone activity that mediates the solubilization of ordered protein aggregates.
Identifier: GO:0140545
Parent terms: is a ATP-dependent activity; is a protein-containing complex destabilizing activity
